# negative regulation of substrate adhesion-dependent cell spreading

Organism: Xenopus tropicalis
Source: Gene Ontology annotations
Aspect: biological process
Evidence codes: IBA biological aspect of ancestor; IEA electronic annotation

Any process that stops, prevents or reduces the frequency, rate or extent of substrate adhesion-dependent cell spreading.

Genes annotated directly (2):
- ap1ar (adaptor related protein complex 1 associated regulatory protein): acts upstream of or within, IEA
- itgb1bp1 (integrin subunit beta 1 binding protein 1): acts upstream of or within, IEA | involved in, IBA

Identifier: GO:1900025
Synonyms: down regulation of cell spreading during cell substrate adhesion; down regulation of substrate adhesion dependent cell spreading; negative regulation of cell spreading during cell substrate adhesion; negative regulation of substrate adhesion dependent cell spreading
Parent terms: is a negative regulation of cell-substrate adhesion; is a regulation of substrate adhesion-dependent cell spreading
Regulates: negatively regulates substrate adhesion-dependent cell spreading
